Organism: Caenorhabditis elegans
Source: WormEnrichr library Anatomic Associations WormBase 2018
Set type: genes associated with an anatomical structure

Genes (14):
- inx-12 (Innexin-12)
- coel-1 (Tubulin-specific chaperone cofactor E-like protein)
- unc-17 (Vesicular acetylcholine transporter unc-17)
- ace-3 (Carboxylic ester hydrolase)
- inx-6 (Innexin-6)
- nlg-1 (Carboxylesterase type B domain-containing protein;Neuroligin-1)
- sox-2 (HMG box domain-containing protein;Transcription factor sox-2)
- inx-7 (Innexin;Innexin-7)
- flp-3 (TPLGTMRF-amide)
- cho-1 (High-affinity choline transporter 1)
- ace-4 (Carboxylic ester hydrolase)
- unc-9 (Innexin;Innexin unc-9)
- inx-9 (Innexin)
- inx-3 (Innexin-3)

Gene set: URBL(WBbt:0004932)
